Organism: Homo sapiens
Source: Enrichr library DisGeNET
Set type: genes associated with a disease
Resource: https://www.disgenet.org

Genes (1320):
PARP4, SLC6A2, GLI2, CXCR6, PNPLA2, WDR17, MIR370, SATB1, P2RX4, ANXA4, MYL12A, PRKG1, IQGAP2, RASSF1, CASR, HBB, YBX1, TMED7-TICAM2, NQO2, UAP1, F7, MAT2A, MYCBP, GPC3, MIR130B,
CCDC134, PRSS22, FGF19, IGFBP2, SNAP25, IL2, C5AR1, EGR1, DCTN6, GORASP1, TMEM132D, SOCS1, GJB2, PGK1, KLHL1, TCOF1, TRPV2, SEC16B, LEPR, LNPEP, E2F3, SMAD1, CTSB, RDH5, TXNRD1,
GLDN, ASS1, TRO, P2RX6, CTNNB1, TYMS, CEBPB, SPHK1, BRD7, KCNQ1OT1, BRD1, ZEB2, HPR, RAB24, RBP1, PSMD9, NCOR1, MIR30B, ARMC10, SLCO1B1, TFDP3, SESN2, EGF, GLS2, GPX2,
MST1, F2, IL6, CTAG1B, RBMS3, SUMO1, CXCL10, GPX3, KDM6B, GGT2P, SULT1E1, APOBEC2, IL17D, LPL, PEG10, ATG7, HIGD2A, CNP, NANOG, HJV, PTH, TIMP1, CXADRP1, CCL27, PPARG,
ARF6, FOLH1B, HSD17B6, ALDH1A1, CAMKK2, CETP, ARID1A, GATD3, BLVRB, TNKS, MIR17, ST13, LIF, SERPINE1, FLT3LG, POLD3, MUC4, S100A1, SNX10, BMP4, HK1, ATP7B, SRMS, PTPN3, DDX3X,
CTSH, PNO1, PDRG1, ESR2, NR3C1, PPP2CA, YIF1A, PSMG2, USF2, HSP90AA1, MIR511, EGLN3, LTB, BCL2L1, ODC1, LYZ, MIRLET7C, SPINT1, TAT, CP20, DLC1, CRYZ, CCNG1, HIF1A, PNPO,
CACNA1S, KMT2D, PON1, RPS6KB1, SUGP1, TRIB2, LIN28A, ALPP, MTHFR, GPI, BGN, TNFRSF1A, MET, MIR150, TNK2, THBS1, APOL1, CDX2, HPN, ABCC3, AAAS, MIR21, AIP, TIMP3, ZNF24,
MIR30E, SDHC, IFNA13, SPP1, ETHE1, APOC2, PLA2G4A, NHERF2, DPP9, MAP2K7, MIR4262, SIRT1, KL, MXD1, TFRC, RBBP4, ALDH3A1, RENBP, HSPD1, SMAD2, ANXA7, HPGD, CDKN2A, TP53BP1, AMY1C,
CIB1, PXN, AIFM3, IRF9, CDC37, PPARD, PTPRO, CITED1, CYP3A5, PRICKLE2, PIK3CA, POLD1, CEACAM1, SMARCE1, GGTLC5P, DCLK1, SERPINA7, SLC10A1, EBP, DYNLL1, ISX, PCSK9, KLF10, SLC6A4, PAX8,
STAT1, TLR4, ZSCAN22, SERPINA3, SERPINA13P, LPCAT1, GOLM1, WNK1, RORA, RAB18, ACO1, CAV1, DUSP28, SAT1, MYO1A, OSM, ADAMTS17, ZEB1, ASNS, MIR122, GNMT, PLA2G2A, THAP11, SERPINA5, MALAT1,
ROBO3, BCL10, ASL, CFI, TFR2, CCND1, PTTG1, FASN, AADAC, APOBEC1, ASZ1, ING1, TXLNG, SLC66A3, RDH16, BCL2, IDE, KLB, LIN28B, TLR3, SLC38A9, CCL5, GCK, NCOA1, PLS1,
TP53, BIRC5, ABL1, CYP2E1, FBL, ENPP3, MIR130A, CTSD, EPHA2, HRAS, HYCC1, OAT, MTTP, APLP2, SMYD3, MAP2K1, IL1B, C1QL1, MAP3K8, DLD, KIT, AFM, MYC, IKBKB, NR2C2,
LGALS4, PTGER4, PTK2, APOA1, ANKRD1, YY1AP1, MIR210, PLAU, CDC25A, PEBP1, NR0B2, LGALS16, FLT4, UBE2B, CDK2, CDSN, KNG1, CYP2D6, CLDN1, ADARB1, SOS1, SERPINF2, DIRAS3, AGT, MIR520D,
APCS, PDGFD, SDC4, NOX4, PAK1, SYT13, STAT3, HEBP2, PCNA, PPARA, TTR, PPIB, SREBF1, MRC1, IFNL1, SLPI, AHSG, FGFR1, GFI1, MIR29C, MYL12B, IFI6, IRF1, NFE2L2, SLC27A5,
PTPN1, SKP2, BAP1, APP, RPE65, TGFB1, FXN, MIR148A, PKM, NUCLEOLIN, KTWS, DNAJB1, DPP8, ISG15, HLA-A, B4GALT7, GFER, CCL3, DDIT3, BRD4, DIABLO, MAGT1, PKLR, P2RX5, URGCP,
BRCA2, IL3, TYMP, SLC2A4, AVP, SLC6A19, DACT1, AXIN2, CNBP, SCO2, PEMT, KLRK1, PLA2G1B, CTSE, HAND2, LCN2, INS, NPC2, IGFBP3, ABCC4, GSTM1, GCLC, SCARB1, CDK4, SLC40A1,
EFNB2, EIF2AK2, HMGCS2, HSP90B1, OSBPL10, CCNA2, ZMYM2, AGTR1, SERPINA6, JUN, MIR429, ZFHX3, MBL2, MIR602, GPR162, ZC3H12A, PRKCE, ACY3, WSCD1, TP53BP2, CYP3A4, BAX, HSPA5, PPIG, LIFR,
CXCL12, CDKN1C, KDM4B, EPO, ST8SIA4, CYP4F3, TNF, CCL20, TBX3, FHIT, YWHAZ, PLG, FOXO3, KDM1A, HCFC2, GNL3, DECR1, MIR345, ANXA5, NUDCD3, SULF1, FLCN, CCL4L2, ITIH1, CBS,
ERVK-19, GRAP2, SLCO5A1, GATD3B, EPHB4, CDKN1B, FGA, PTS, CD44, CRK, SRM, APEX1, BIRC3, SNCG, P2RY2, ACADL, FST, LBP, IL12A, TCHP, UCA1, EPHA3, CXCR5, CYP17A1, GGH,
TPO, MIR492, GHR, GH1, RDX, SULT1A1, PDK4, TERT, TP53AIP1, PAH, MIR106B, MT1A, LDHB, ABCC2, ADH4, HSDL2, AMPD1, CNTF, UGCG, BCL2L13, AHCY, TTF1, RASSF7, CXCL8, ABCB11,
LYVE1, SLC12A9, ERGIC1, SIX3, MIR433, CSF3, LECT2, DHFR, HNF4G, CALM1, CYP2C9, KMT2C, PDZK1, LEP, BCAM, RDH10, BIN1, MIR214, OCLN, ID1, TEAD1, APOM, AGO2, HBE1, FGF2,
MZB1, CCL2, UCN, UHRF1, ALDH2, BBC3, IL10, RGN, HDAC9, RASSF5, FLT1, GPNMB, IL18, MYCN, ACMSD, CALD1, CR2, GAPDH, FSTL3, DUSP1, H2AX, GLUL, ANLN, ESR1, LRPPRC,
NEAT1, LDLR, SCAF11, MIRLET7I, ERV3-1, FUT8, HFE, PIK3CG, MAT2B, HNF4A, HSPB1, CFLAR, MUC1, MT1F, SLCO6A1, FSD1, ENTPD2, BMI1, MIR506, MMP7, THRA, DRAM1, ENOX1, BAMBI, PLAAT4,
IREB2, SUZ12, RAF1, GLOD4, MIR1228, ERVK-11, LPAR3, SERPIND1, PIM3, CYP7A1, LOC102724562, SUMO2, SH3BP1, HPSE, CYP1B1, TLK2, NUP88, HSPA4, ARFRP1, ZC3HAV1, CD46, SERPINB6, SP1, IFI27, CYP2B6,
TM7SF2, CYP2W1, LAPTM4B, AXIN1, DPP10, MIR34A, DUSP6, YY1, HMGB1P5, PRDX2, MAP3K5, MVP, MACROD2, SCGB2A1, LPA, F2R, AFP, USF1, NDRG1, H19, IRS1, MBTPS1, TAS2R13, VIPR1, ERVW-1,
GSDMB, P2RX1, RXRA, SERPINB3, NME1, MMP3, CDH13, SPINT2, COL11A2, GNAO1, MT-CO2, SFRP2, PIK3CB, SMAD4, CPS1, SYT1, PRKAR1A, CCR1, TF, RTP3, PLA2G10, PDCD4, IL12B, TOX3, SFRP4,
PINX1, ONECUT1, DNMT3B, HSPB2, EDA, SEPTIN2, AMPD2, SOCS3, MAT1A, CGREF1, SLC12A2, SARS1, DFFB, EPCAM, FOXO1, HDAC11, DACT2, GCLM, AHR, BMP6, SLC2A2, CTAG1A, CHPT1, MTOR, ENPP7P13,
PEX5, PNPLA3, EGFR, MIRLET7B, IL22, ALOX5, CP, ACSL1, MMP14, FGF13, IFT88, APOC3, NR1I3, RAB21, RELA, NHERF1, MMP9, TP63, DNAJB1P1, CYP4A11, FAS, CYP19A1, TFPI, CLDN7, INSM1,
PDLIM7, PRDM1, CYP1A2, STK4, GLI1, NRP1, ERLIN2, KAT5, CPT1B, MAPK3, PARG, IQSEC1, THPO, TNFRSF10B, HSF1, APRT, ADM, LARGE1, CCL4L1, MSI1, GSK3A, SRRM2, HLF, CEACAM5, PTGR1,
CALM3, AMY1A, RASGRF1, HSPE1, ANGPT1, TICAM2, PAF1, APOA5, CDCA3, MIR29A, HSD17B4, MIR183, CDKN3, INSIG1, GGTLC3, TUBGCP3, SCD, PDE5A, IL1A, DDX54, MDM2, TFPI2, HSPG2, IFNA5, MIR224,
SLC1A5, STMN1, MCL1, SCG3, C3, MAPK14, FOXM1, TIAM1, HCFC1, ATM, BRAF, PIK3CD, HGF, VPS53, OCM, SYCE1L, SLC7A1, HSPB3, MIR146A, DKK4, ACHE, H3C14, PRDM2, XPC, ANGPTL1,
PPARGC1A, ABCA1, COMT, TMEM45A, LINGO2, VASH2, CKAP4, ASRGL1, DLK1, DCD, CAD, CXCL9, MAGED4B, TNFRSF6B, NCKAP1, MIR675, SDC1, SORBS1, ABCB5, CDC25C, RRAD, SOX2, SOD1, FOXC1, CYP2J2,
OXCT1, EPHA1, XPA, KMT2B, MTCH2, CSF2, ERVK-22, FASLG, SERPINB4, TMED7, GCG, NKX2-1, AREG, PDLIM4, PLB1, PRL, TTC39A, HP, G6PC1, CYP24A1, ANGPT2, RIGI, SETD2, SERPINA1, RA10,
STS, C2, XIAP, PCBP1, ITGB1, ATN1, BST2, MVK, PHLPP1, PML, GABRQ, ATHS, ZHX2, STAT5B, STK11, ABCD2, MIR520E, RAD51AP1, WT2, IL15, TRPC1, WNT1, CASP3, P2RX2, JUNB,
PROM1, SLC11A2, VIM, ABO, ACOT12, DDR1, ALAS1, ABTB3, MIR28, PTK2B, LGALS13, ALK, AICDA, F9, MIR96, NR1H4, FOXA2, NOP16, LTF, DBP, ABCB4, TK1, FMO3, MBP, CXADR,
TLR2, MHB, SPARC, EPHB2, CRY1, IFNA1, CHUK, GABPA, P4HA2, JUND, ACTR1A, MAP3K7, FABP1, IL1RN, MIP, MAL2, GGT5, HPS1, IGFBP1, IL21, CLCN3, TMPRSS6, GAS5, GRHL2, NR5A1,
OLFM1, ATF5, RNASEL, PSG5, MIR451A, IGF1, MAGEA1, PLOD2, IL1R1, CSF1, YLPM1, ROS1, UGT1A1, MAPK8, AKIRIN2, MIA2, CRABP1, RARB, CDK1, CXCR4, ESM1, SIRT6, CLSTN2, PRLR, TBC1D9,
PYCARD, EFNA5, AIMP2, REG3A, SEC14L2, THY1, NRAS, PTEN, SLC33A1, PFN1, MMRN1, KRT18, XBP1, WT1, GNE, HULC, PTBP1, KDR, IARS1, HDGF, APOE, MIR375, SMPD1, FURIN, FUBP1,
CD1D, GDF15, UBTF, GJA1, TRIM13, HMOX1, SELENOP, PHB1, SNHG11, S100A6, CASP8, C4B, SOD2, MIR100, PTCH1, RANBP3, ARR3, PTER, ACAT2, CCL4, PRKCA, GK, UGT1A6, OGG1, PARP9,
CUL7, EZH2, CD47, FN1, GUSB, PROC, CPB2, FGFR2, CCR4, PSMD10, CREB1, NSD1, SPINK1, PDIK1L, ICAM1, DKK3, MIR18A, HGFAC, PGPEP1, HERC3, EXOSC2, FZD9, VEGFA, P2RX7, IL6R,
MAP3K2, GDE1, APOC4, ATG5, CRH, MICA, CTAA1, VANGL1, FOLR1, SGO1, AKR1A1, ARNT, NOS3, HK2, CLU, ALPI, CCN2, IL11, KRT5, KRAS, BACH1, RBMY1A1, FGF21, G6PD, TGFA,
DNLZ, MIR449A, MZF1, GEMIN2, ADAMTS13, PITX2, FAH, MMP12, PDX1, MIR17HG, CYP27B1, CAT, RBP4, ABCB6, ABCB1, GGT1, P2RY1, DNMT3A, ACOT1, GLB1, TGFBI, FUT6, CHN2, APOH, GSK3B,
ATF3, CD274, KRT19, IGF1R, VTN, TM6SF2, CTNND1, PDLIM3, VDR, SFRP5, CA3, TLR7, DERL1, NQO1, APC, ABCC1, SGK1, COL18A1, MIR34C, IL6ST, MIR205, CD59, MACROH2A1, HPRT1, SEMA3C,
KDELR1, STAT5A, TIGAR, NAA40, MIF, PTDSS1, ERBB2, SPG7, FFAR4, SERPING1, ANGPTL4, GGPS1, PAEP, MT2A, TNFSF10, ASIP, RIMS2, GADD45G, AR, FOSB, IAPP, HPX, GSTK1, PDGFRA, PLAT,
HSPA9, FTO, SST, IFNG, NOS2, TP53I11, ARHGAP24, HNF1A, AP3B1, ASH1L, HMGCR, HINT1, TM4SF5, TCF7L2, FCAR, GRHL1, AKT1, NFKB1, MIR27B, DNASE1, NDRG2, CRLF3, CAP1, SOAT1, MYO5B,
THBS2, GADL1, TIMP2, MIR19A, IGF2, PCK2, FOS, ANXA2, CIDEA, AQP9, MEG3, STAT2, SLC30A1, ASAH1, TKTL2, MAL, DDX53, NUDT7, STAC3, SIK1, IFNL3, AKR1C1, HES1, CREB3L3, KCNRG,
MAN1B1, STAT6, ELAVL3, SND1, SFRP1, UVRAG, SLC2A5, MED23, DHDDS, CASP7, S100A9, HMGCS1, GSX2, HACD1, ENO1, NUP98, FGB, CFP, PRF1, IFNL4, CAPNS1, TNFRSF11B, ST20, PROX1, FGFR4,
CD81, CDKN1A, ADAM12, P2RX3, PLIN3, MIR198, INSIG2, MPG, NPM1, S100B, DDT, AMY1B, HAMP, APOB, NCOA6, POLDIP2, CD24, BNIP3, IGF2R, RNF19A, UGDH, SHBG, PLK1, ATRNL1, DLEC1,
CYP3A7, SDS, ACVR1C, APOBEC3G, CYP3A7-CYP3A51P, MCM7, NOTCH3, NOTCH1, ATF4, CDK9, NKD1, SMAD3, PBX3, TTLL9, SCP2, HRG, MAGED4, DELEC1, TRIO, SHC1, HMGB1, IL17C, SRC, EPHB6, SPATA21,
TKT, MGAT3, SERPINF1, CD40LG, AHSA1, CD36, GPT, MMP2, LIPE, ZNRD2, KRT8, ADH1B, PPT1, ST14, E2F1, TP73, KLF6, ZBTB24, NAT2, TCF4, NTS, VEGFD, CALM2, GSTT1, DICER1,
ATF2, GABARAP, IRS2, NRF1, GLS, BRF1, SEC23IP, MIR155, CCL16, PSMA4, NAT10, PTGS2, CHEK2, GGTLC4P, INSR, ERVK-12, MTG1, NR2F2, MAD2L1, IL4, AIFM1, SQLE, TSC2, TSC1, CCNDBP1,
EXOC7, CEBPA, MIR15A, CRP, GNA12, TRPM7, PARP1, ACSL3, COL25A1, BSG, SLC5A5, KLRC4-KLRK1, FSD1L, WWOX, DPYD, JAK3, CLDN6, SELENOM, DNMT1, PGR-AS1, MAPK1, PHGDH, BECN1, ROBO1, MIR27A,
EFNA1, A2M, TKTL1, HBEGF, GJB6, ALB, ZDHHC2, MXI1, AD11, SLC2A1, MIR7-3HG, NR1I2, CYP27A1, TRIB3, ACSL4, CYP1A1, GJB1, CIDEC, ITGA7, LPAR2

Set: Liver neoplasms
